Organism: Homo sapiens
Source: ChEA3 tissue library, heart
Content: genes co-expressed with the factor in samples of this tissue

Co-expressed genes (300):
DNAJC21, EBAG9, PMPCB, SAV1, ZCRB1, PSME3IP1, TSLIG3B, PPIG, CWC27, DNAJC15, CCDC43, KCMF1, ESF1, RPF1, GTPBP8, GTF2F2, TPMT, CLPX, TOMM70, LARP1B, PPP2R5E, UBE2D3, VAPA, DDX1, ZCCHC10,
LIN52, BRD7, TRMT10C, TSN, PSMC6, MRFAP1L1, GGNBP2, SCO1, CNOT7, RAB11A, CCNI, GGPS1, SUB1, LYRM2, ARMC1, RTRAF, QRSL1, FRG1, PPP2CA, MRPL3, DUS4L, MED7, CHMP2B, BBIP1, FAM217B,
RAB12, NDUFAF7, SMAP1, MRPS27, MFF, ALKBH1, METTL5, RBM17, CWC22, UBL3, DRAM2, NEMF, SKA2, ABRAXAS2, ZNF706, EIF3J, SNRNP27, RCHY1, ARL5A, C5orf22, ANAPC10, VDAC2, RPAP3, FBXO45, PSMC1,
SYF2, EIF2A, DIMT1, TFB1M, RRP15, RWDD1, ZNF271P, UFL1, ERGIC2, COA5, TAF3, DNAJC2, SLAIN2, NKAPD1, FBXO11, DBR1, MMUT, DYNC1I2, MEAF6, MAP7D3, SMNDC1, CCDC174, NSA2, CRIPT, FBXO21,
PRKAR2A, YIPF6, PSMD1, SMIM19, PSMA4, TBPL1, GUF1, SLC30A9, NIT2, CBR4, APPL1, LAMTOR3, SNRNP48, RBM18, MKRN2, RNF146, EIF3H, TMEM220, COG5, CACUL1, URI1, RCOR3, KPNA3, SPRYD7, RAB4A,
MBD4, MRPL22, ACOT13, ERP44, TRMT1L, GRSF1, LRRC28, TCP1, YTHDC1, USP7, PLPBP, COX15, DNAJC8, EID1, TMEM242, SREK1IP1, OARD1, FASTKD2, ISY1, BKGD, TRMT6, ATMIN, ZNF302, PPP1CC, KIF16B,
XPA, CUL4A, EMC2, ZC3H15, STK24, PYROXD1, IMMP2L, REPS1, RAD1, IER3IP1, POLR1F, VEZF1, KPNA4, HSD17B4, NGDN, YAF2, LRRCC1, MRPS33, MTMR9, PPIL4, NR2C1, PTER, FXR1, CYP2R1, ATG14,
USP16, WAC, KBTBD3, MXI1, CMC1, SUPT7L, BLOC1S5, UBE2R2, USP46, HSF2, HPF1, ING3, HTATSF1, ANP32E, HSPA9, PSMA3, ARL14EP, NAA30, TADA2A, ATG5, TUBGCP4, GSPT2, SRRD, CCNY, RP11-382A20.3,
MRPL13, RP9, FRA10AC1, PTCD2, DDX59, PRELID3B, ODR4, ATG12, IVNS1ABP, RBM27, YME1L1, METAP2, MRPL50, ACTR8, ETFA, PERP, GCFC2, EXOSC8, KLHDC10, IPO7, DHX32, AK6, POLR2K, SKP1, SCYL3,
UBE2G1, PAX6, EIF5, LRPPRC, PAIP1, C1D, C2orf68, KIFBP, TYW2, KIF3A, POMP, CTBP2, PIGP, TTC1, GPBP1, BAG5, TCAIM, OSBPL1A, PDHB, VCF1, DNAJC18, C1orf21, PLAA, CENPQ, SDHAF4,
FMR1, KMT5B, FKBP3, RTF1, MRPS17, REEP5, MPHOSPH8, CHCHD3, MRPL51, CWF19L2, GTF2H5, DORIP1, SAP30L, VCF2, MRPS35, GPATCH11, LIAS, C18ORF21, PCCA, MTRF1, DNAJC19, MGST2, NOL7, LSM8, SNRNP35,
EEF1AKMT2, ZNF542P, RMDN1, CNIH4, MRS2, CMAS, TAOK3, SLC25A26, AGFG1, ATAD1, TMCC1, SLC25A40, SSBP1, LEPROTL1, PPP1R3D, DCAF10, ARL3, MPC2, ARID4A, GNPAT, PDCD2, UFM1, COPS4, PABIR1, DCTN6

Transcription factor: TTF1 (transcription termination factor 1)
